Phenotype: decreased chromatin silencing at centromere inner repeat
Species: Schizosaccharomyces pombe
Database: PomBase single-locus phenotype annotations
Description: A cellular process phenotype observed in the vegetative growth phase of the life cycle in which chromatin silencing at centromere inner repeat regions is decreased.
Identifier: FYPO:0003411
Synonyms: decreased chromatin silencing at centromere imr; decreased chromatin silencing at centromere inner repeat during vegetative growth; decreased chromatin silencing at centromeric inner repeat region; decreased heterochromatin silencing at centromere inner repeat; reduced chromatin silencing at centromere inner repeat
Parent terms: is a decreased chromatin silencing at centromere

Genes whose perturbation gives this phenotype (39):
- abo1 (ATPase histone chaperone Abo1): abo1delta (deletion, cell growth assay) PMID:26582768
- ago1 (argonaute): ago1delta (deletion, cell growth assay) PMID:26518661
- alp14 (microtubule polymerase alp14): alp14delta (deletion, reporter gene assay) PMID:26744419; alp14delta (deletion, reporter gene assay) PMID:21215368
- cdt2 (WD repeat protein Cdt2): cdt2delta (deletion, reporter gene assay) PMID:21215368
- chp1 (heterochromatin (HP1) family chromodomain protein Chp1): chp1delta (deletion, transcript expression level) PMID:19111658
- cid12 (poly(A) polymerase Cid12): cid12delta (deletion, reporter gene assay) PMID:15607976
- clr1 (SHREC complex intermodule linker subunit Clr1): clr1delta (deletion, transcript expression level) PMID:19111658; clr1-5 (unknown, Not assayed or wild type, reporter gene assay) PMID:9755190
- clr2 (SHREC complex subunit Clr2): clr2delta (deletion, transcript expression level) PMID:19111658
- clr3 (class 2 histone deacetylase Clr3): clr3delta (deletion, cell growth assay) PMID:26518661; clr3delta (deletion, transcript expression level) PMID:19111658; clr3delta (deletion, cell growth assay) PMID:30573453; 1 more
- clr4 (histone lysine H3-K9 methyltransferase (Suv39) Clr4): clr4delta (deletion, reporter gene assay) PMID:22895252
- clr6 (class 1 histone deacetylase Clr6): clr6-1 (amino_acid_mutation, Not assayed or wild type, reporter gene assay) PMID:9755190
- dcr1 (dicer): dcr1delta (deletion, reporter gene assay) PMID:22895252
- ddb1 (protein Ddb1): ddb1delta (deletion, reporter gene assay) PMID:21215368
- dis3 (3'-5' exoribonuclease subunit Dis3): dis3-54 (amino_acid_mutation, Not assayed or wild type, reporter gene assay) PMID:17380189
- dsh1 (protein dsh1): dsh1delta (deletion, transcript expression level) PMID:26744419; dsh1delta (deletion, reporter gene assay) PMID:22895252
- hrr1 (helicase Hrr1): hrr1delta (deletion, reporter gene assay) PMID:15607976
- hst2 (histone deacetylase, Sirtuin family, NAD-dependent Hst2): hst2delta (deletion, reporter gene assay) PMID:17446861
- hst4 (histone deacetylase, Sirtuin family, NAD-dependent Hst4): hst4delta (deletion, reporter gene assay) PMID:17446861; hst4delta (deletion, transcript expression level) PMID:10512858
- lem2 (LEM domain nuclear inner membrane protein Heh1/Lem2): lem2-Cterm (partial_amino_acid_deletion, Not assayed or wild type, reporter gene assay) PMID:26744419; lem2delta (deletion, reporter gene assay) PMID:26744419; lem2delta (deletion, reporter gene assay) PMID:27451393; 2 more
- lid2 (Lid2 complex histone demethylase subunit Lid2): lid2-phd3delta (partial_amino_acid_deletion, Not assayed or wild type, cell growth assay) PMID:18957202; lid2-phd2delta (partial_amino_acid_deletion, Not assayed or wild type, cell growth assay) PMID:18957202; lid2-phd1delta (partial_amino_acid_deletion, Not assayed or wild type, cell growth assay) PMID:18957202
- mit1 (SHREC complex ATP-dependent chromatin remodeller Mit1): mit1delta (deletion, transcript expression level) PMID:19111658
- nup132 (nucleoporin, WD repeat Nup132): nup132delta (deletion, reporter gene assay) PMID:37970674; nup132delta (deletion, reporter gene assay) PMID:26221037
- nur1 (protein nur1): nur1delta (deletion, reporter gene assay) PMID:26744419; nur1delta (deletion, reporter gene assay) PMID:27451393
- pdp3 (PWWP domain-containing protein): pdp3delta (deletion, reporter gene assay) PMID:21215368
- pli1 (SUMO E3 ligase Pli1): pli1delta (deletion, reporter gene assay) PMID:15359282; pli1delta (deletion, reporter gene assay) PMID:37970674; pli1delta (deletion, reporter gene assay) PMID:26221037; 2 more
- pob3 (histone H2A-H2B chaperone, FACT complex subunit Pob3): pob3delta (deletion, cell growth assay) PMID:26518661; pob3delta (deletion, reporter gene assay) PMID:17614284; pob3delta (deletion, quantitative PCR) PMID:34731638
- prw1 (histone chaperone, Clr6 and Rpd3L complex subunit Prw1): prw1delta (deletion, reporter gene assay) PMID:17450151
- pst1 (Clr6 I prime and Rpd3L histone deacetylase complex subunit Pst1): pst1-1 (partial_amino_acid_deletion, Not assayed or wild type, reporter gene assay) PMID:17450151; pst1-1 (partial_amino_acid_deletion, Not assayed or wild type, cell growth assay) PMID:12526748; pst1-2 (unknown, Not assayed or wild type, reporter gene assay) PMID:17450151
- rdp1 (RNA-directed RNA polymerase (RDRC) Rdp1): rdp1-delta45 (partial_amino_acid_deletion, Not assayed or wild type, reporter gene assay) PMID:15607976; rdp1-delta314 (partial_amino_acid_deletion, Not assayed or wild type, reporter gene assay) PMID:15607976; rdp1delta (deletion, reporter gene assay) PMID:15607976
- rfp1 (SUMO-targeted ubiquitin-protein ligase subunit Rfp1): rfp1delta (deletion, reporter gene assay) PMID:21215368
- rik1 (CLRC ubiquitin ligase complex WD repeat protein Rik1): rik1delta (deletion, cell growth assay) PMID:23050226; rik1delta (deletion, reporter gene assay) PMID:21215368
- rpt3 (proteasome regulatory subunit Rpt3): rpt3-1 (partial_amino_acid_deletion, Not assayed or wild type, reporter gene assay) PMID:24710126
- seb1 (poly(A)site selection protein Seb1): seb1-1 (nucleotide_mutation, Not assayed or wild type, reporter gene assay) PMID:24013500; seb1-G76S,R442G,I524V (amino_acid_mutation, Not assayed or wild type, reporter gene assay) PMID:24013500
- sir2 (histone deacetylase, Sirtuin family, NAD-dependent Sir2): sir2delta (deletion, reporter gene assay) PMID:17446861; sir2delta (deletion, reporter gene assay) PMID:12867036; sir2delta (deletion, cell growth assay) PMID:30573453
- slx8 (SUMO-targeted ubiquitin-protein ligase E3 Slx8): slx8delta (deletion, transcript expression level) PMID:39786922
- SPOM_SPBC215.06C (LYHRT family protein): SPBC215.06cdelta (deletion, reporter gene assay) PMID:21215368
- swi1 (replication fork protection complex subunit Swi1): swi1delta (deletion, reporter gene assay) PMID:21215368
- swi6 (heterochromatin (HP1) family chromodomain protein Swi6): swi6delta (deletion, cell growth assay) PMID:26518661; swi6delta (deletion, transcript expression level) PMID:19111658
- tas3 (RITS complex subunit 3): tas3deltaTAM (partial_amino_acid_deletion, Not assayed or wild type, reporter gene assay) PMID:19394293; tas3-L479E (amino_acid_mutation, Not assayed or wild type, reporter gene assay) PMID:19394293; tas3-I471E (amino_acid_mutation, Not assayed or wild type, reporter gene assay) PMID:19394293; 2 more
